Organism: Homo sapiens
Source: Harmonizome dataset CCLE Cell Line Gene Expression Profiles
Set type: cell line
Association: gene-cell line associations by differential expression of gene across cell lines
Measurement: gene expression by microarray

High expression (435):
KIAA0087, LOC100506289, LILRB2, PGK2, FAM124B, LOC100506585, WNT8A, LILRA1, SIPA1, RAB27B, KLRG1, ADGRG5, DSCC1, LRRC70, FAM30A, DYNLT5, P2RY14, SELENOH, RASGRP2, TGS1, PRR5L, CRISP1, LYN, ZNF285, ANGPT1,
PCMTD1, HEMGN, SLA2, CALCRL, IL18RAP, MDGA2, CMPK2, INTS8, IPO11, DNMT3B, ADGRE2, INKA1, CPA3, TGFBRAP1, GPR31, HOPX, SIGLEC17P, STAB1, SLC2A5, PLPBP, LCP2, IQGAP2, AIF1, TMEM71, ITGAM,
LINC00323, PADI4, CDH9, CD34, PAG1, LOC100506606, C9orf78, ZNF257, LATS1, HOXA6, ULK4, ARHGAP22, ZNF44, RSAD2, LILRA5, MAPKAPK3, ZNF718, TAOK3, LYPLA1, HPGDS, DOCK2, VPS13B, TCEANC2, NSMAF, SLITRK5,
HLX, UBE2V2, UBE2F, CRMA, MTERF3, MLLT3, SLC8A3, NLRC3, CD244, KLRB1, CCR3, TRAV22, LOC100505501, NFRKB, DPEP2, CPSF1, GPR34, ZNF418, CNST, COPS5, GAS8-AS1, PGM2, XIRP2, RNF217-AS1, ARHGAP25,
CD300A, NRXN2, RGL4, SELENOF, KDM5D, BANK1, CYP1B1-AS1, ZNF792, ZNF879, IGHV3-9, UBXN2B, TMC8, PPM1F, VWF, DCAF13, TNFSF14, CHEK1, PDE7A, CALN1, IL16, GIMAP7, CCR9, GLYATL2, GIMAP1, VSTM1,
FTCDNL1, SNRK, NETO1, SAMD3, SMIM24, LOC100505797, ITPK1-AS1, CEP295, FCGR3B, D21S2088E, SPINK2, MMRN1, CRYGD, HTR1F, APPL1, GOLGA7, LILRP2, FSCN3, SHQ1, CYTH4, ZNF485, ZNF835, EMCN, MRPL16, ITGAL,
SPATC1, TBC1D10C, ZNF132, ARRB1, GPR21, PLCH1, ZNF135, CALHM6, CTSW, CYRIB, C11orf21, CCDC88B, LYL1, DENND3, CHRM3, TMEM182, ELOC, ZMYM6, TTLL1, CCR5, OTUD6B, DNAAF3, PLCB2, SHANK3, GCSAML,
GAPT, ZCCHC2, HGSNAT, IMPA1, GPR174, PTDSS1, NSD3, IQCF3, TREML4, REST, MS4A2, DENND6B, RNF168, ITGAX, BAG4, C10orf71, GYPC, SESN1, C16orf54, EIF1AY, HSH2D, GLIPR1L1, GIMAP8, ZKSCAN4, VAV1,
LCT, ZNF134, PDPR, UTP23, ZBTB12, BMP2K, MTDH, ADGRG3, BRF1, ERVFRD-1, EBAG9, PABPC3, SLC39A3, CYP7B1, SH2D6, KCNAB2, ARMC1, GUSBP5, BZW2, MLC1, SATB1, GCNT7, GIMAP6, ZBTB11, CNPY3,
IKBKB, TTTY10, CD300LF, ZNF426, CNMD, LINC00474, PRAM1, OSM, PARP10, WDSUB1, NCOA4, FDXACB1, ZNF560, ARHGAP15, TRPC2, CLEC5A, ANGPT2, RIOX2, ATG10, CD93, FAM117A, RERGL, C12orf42, TNFSF13B, SH3BP1,
NBN, CD1E, HINFP, FCER1A, RAD21, MTBP, ARMH1, ZBTB16, LOC728024, ATP6V1H, MAP7D3, LAMTOR1, MPO, SOSTDC1, TNFSF8, ZFAND2B, PMCHL1, CHRAC1, AMER1, HENMT1, IDH1-AS1, ABRACL, ZNF470, CARD8, PROK2,
GFI1B, ERG, LSP1, PTPRCAP, DNAH1, PPP1R2C, ARRB2, SIGLEC6, BRF2, CRISP3, ERLIN2, ZNF683, LDAH, LBX1, LRRCC1, NRIP1, UBA7, C17orf67, JAML, RIN3, SEMA4D, ATP8B4, LOC400692, CLEC2B, LYSMD2,
SH2D3C, TMEM217, IGSF10, RHAG, S100Z, ZNF559, MCM4, PARP11, CYP1B1, RAB37, ZNF667, MAP4K2, CAGE1, CD226, TMEM68, TNFRSF4, PARVG, BNIP1, CTTNBP2, ATP12A, TONSL, POLK, CSPP1, NEURL1B, TFEC,
MEFV, CLC, AGGF1, ARHGEF6, ZNF7, TAF2, CHCHD7, CCDC15, COL24A1, SH3BGRL, BEND4, VPS11, FKBP4, WDR59, ITM2A, OR3A3, ITGA2B, IL2, TNFSF4, TIE1, ZNF16, SNX20, ARL6IP5, HOXA7, HGF,
IL3RA, TAPT1, NHERF1, SQLE, SPAG6, TAGAP, GSDMD, ASH2L, ATF7IP2, ABCA2, THYN1, IL18BP, TNN, MRE11, GHRL, NUDCD1, VAMP8, ANKRD26P3, USP24, LTC4S, ALKBH8, NRROS, VIRMA, SLC17A9, STK10,
CMTM1, CFAP210, SCML4, VDAC3, PECAM1, CTR9, CABIN1, PPP5C, GIMAP2, TBC1D31, APOBR, KAT6A, YTHDF3, CPT1A, SELP, PHF20L1, GGTA1P, MEIS1, GAB3, MS4A4A, ATG16L2, SPATA31F1, NXF1, SAMSN1, WDFY4,
FGF16, SLC25A45, TMIGD2, MSI2, ZNF354C, RNASE2, LGALS12, C1QTNF4, PEX3, PTEN, DDB1, STARD8, CHRDL1, HSF1, APOL4, ZNF577, CRISPLD1, CPXM1, SLC25A41, NPAT, TMCO5A, RNF138, TSPAN32, SIGLEC5, USP28,
HTT, PRTN3, IVD, THAP1, LARS2, ADAMDEC1, FAM187B, ICAM3, PGBDF, ZNF93

Low expression (277):
HPCAL4 DCTN2 FGL1 PFDN5 LOC100505474 SRA1 SLC22A3 LOC100505978 ITSN1 TIGD6 USP15 SPZ1 ZNF821 FDCSP SRCIN1 PSRC1 ITIH3 NPB OS9 DLGAP4 SEC14L2 MORC4 ROPN1 KIF1C ATG101
MYG1 MYBL1 SKP1 TOB1 ANKS4B PHEX BCL9 ZNHIT1 UQCRQ OTUD7B ARSL SMURF1 BUD31 CAMSAP2 PFKM LOC100506797 ZBTB46 CDC42BPB PDIA4 HMGB3P1 TRIM32 CACNB3 CALU AFF4 MYH2
GTF2IRD1 BRPF3 TP53INP2 PROK1 C1QA CREBL2 CDK20 CEP170B SLC49A4 BCAR3 GOLT1B TEAD4 PHACTR3 BICC1 PBK STAG2 PPP1R26 TRAV20 KRT12 RFPL2 ABHD17C RAPH1 SNX24 DNAJB9 DMWD
SARS1 HARS1 LOC388942 C5orf24 RAB3C SIPA1L1 GARRE1 THAP10 TEAD1 FBXO8 GRHL2 COPZ1 EVI5 NR4A1 SYAP1 IGF2R RAB5B FBXL16 LOC100505912 CSPG5 CNNM1 NHLH2 FBXO40 RSPO1 YIPF5
CALCOCO2 MMP26 OOSP2 EFNA2 SNTB2 XPNPEP2 IGSF1 HTR2A UGDH TMEM231 CSNK1A1 PPP2CA MKLN1 CCDC116 MAPK7 TGM4 EPN2 ARFIP1 MYL6 PLD2 KAAG1 MLIP FOXD2 IRF6 NFATC4
TMEM74B CDK5R1 SNX30 SEMA4B APBB2 C12orf57 ZFYVE28 ATP5MF ATP5F1B DNAJC14 ANXA2P2 XCL1 NYAP2 SPATC1L CAST GFPT1 MAGI3 BACH2 CNGA1 FRMD8P1 CNTNAP1 LINC00324 AP1S1 CLCA1 CBLL2
PAQR7 SOX8 RBM23 GARNL3 ANXA2 PRPF40B LRRC49 SYNDIG1 KRT13 MT1G GABRA6 PTPRK PRPH CALML3 DDIT3 NOL3 LOC100505870 TYRO3 CCN5 WDR45 SIMC1 SIM2 SLC25A4 IER5L CD320
CASQ2 PCBP2 LTB4R2 ATOH1 CD9 CHPF STRAP ARHGEF12 SLC44A4 AHNAK SMOX MVP KRT33B PAPLN LMTK2 DEFB118 DENND2B ARF5 FREM2 SLC6A9 BMAL1 PHLDA2 CRK TARBP2 PELO
TBC1D12 PTPRF FKBP1B UBE2B SEPTIN4 ASIP TIMD4 PCDHB13 COPS6 AHSP LOC100507194 SFMBT1 SGCB UNC13B REEP5 PCGF2 RNLS MARCO CYSTM1 ANXA5 C5orf15 KRTAP9-4 KRTAP13-1 ARHGAP39 HARS2
GNS GRPEL2 PHYHD1 SPATS2L KIAA1671 SMUG1 LINC00460 SSR2 MFAP3 APBA1 MGC2889 KIF3A IL19 PIP4K2C SPHKAP MTCL1 ARPC1A SEC24A TMEM243 APOA4 SMIM14 HAS2 LINC00293 EFNB1 TJP2
MPZL1 SLC39A7 LINC00242 KLHL27 DUSP8 BMPR1A CSNK1G3 TPST1 MARS1 LMNA NT5C3B CDK16 INTS4P1 EML6 KAZN SEM1 CRNDE COXFA4L2 EGR1 SIX4 S100A5 UEVLD TRIP6 WIPI1 MRPL22
KLHDC10 HOXD8

Set: KG1
A immortal human bone marrow-derived cell line cell that has the characteristics: Human acute myeloid leukemia. The variant subline (RCB1928 KG-1a) CD3-,CD13+,CD14-,CD15+,CD19-,CD33+ (Cell Line Ontology, CLO_0051560)
